Organism: Homo sapiens
Source: Enrichr library Rare Diseases AutoRIF ARCHS4 Predictions
Set type: genes associated with a disease
Resource: https://amp.pharm.mssm.edu/geneshot/

Genes (200):
AC000095.12, AC009336.19, AC130709.1, ACSBG2, ACTL7A, ACTL7B, ACTRT2, ADAM6, BOD1L2, BPIFA3, BTBD7P1, C10orf120, C10orf62, C20orf141, C20orf173, C3orf22, CABS1, CABYR, CAPZA3, CBY2, CCDC136, CCDC185, CCDC188, CCDC54, CENPV,
CFAP144P1, CIMAP1D, COMMD4, CTA-246H3.8, CTB-134H23.2, CTC-441N14.4, DKK2, DNAJB7, DNAJB8, DNASE1, DRICH1, DUSP21, ETNK2, EVX1, FAM187B, FAM209A, FNDC8, FOXC1, FSCB, FUZ, GARIN1B, GARIN2, GARIN3, GARIN5B, GARIN6,
GDPGP1, GOLGA2P6, GOLGA6B, GOLGA6C, GOLGA6D, GOLGA6L10, GOLGA6L2, GOLGA6L22, GOLGA6L3P, GOLGA6L5P, GOLGA6L6, GOLGA6L7, GOLGA8F, GTF2IP13, GTF2IP20, GTSF1L, H1-7, HES4, HLA-F, HMGB4, HNRNPA1P54, HOMER2P1, HOMER2P2, HOXA11, HOXC4,
HOXD11, HOXD4, HOXD9, IQCF4P, IRS4, ISYNA1, KIF2B, LELP1, MACROH2A2, MARVELD2, MEOX2, MEX3B, MNX1, MRPS23, NDUFV3, NEFHP1, NEUROD2, NPIPB4, NPIPB6, NPIPB7, NPM1P40, NR2F1, NRARP, NSUN4, ODF1,
OR2H1, OR7E101P, OR7E104P, OR7E156P, PCSK4, PDCD5, PGK2, PHF7, PIN4, PPARA, PPP1R2C, PRM1, PRM2, PRM3, PRNT, PRR30, PRSS37, RAC3, RNASEH1P2, RNF133, RNF148, RNF151, RP11-100G15.12, RP11-1023L17.2, RP11-104H15.12,
RP11-114H24.2, RP11-1379J22.7, RP11-244K5.6, RP11-360D2.1, RP11-366I13.3, RP11-38O23.4, RP11-404K5.2, RP11-44M6.3, RP11-457D20.2, RP11-486O13.5, RP11-526D8.7, RP11-566K19.5, RP11-578F21.4, RP11-613H2.1, RP11-727F15.14, RP11-798K23.3, RP11-93O17.2, RP11-974F13.5, RP4-569D19.5, RP4-796I17.5, RP6-24A23.6, RPL12P13, RPL32P33, RPL36A, RPL38,
RPS8, RPSAP48, SAMD11, SIX3, SLC6A10P, SLITRK5, SMCP, SPACA4, SPANXN5, SPATA3, SPATA31C2, SPATA31D1, SPATA31E1, SPATA31F1, SPATA31F2P, SPATA4, SPEM2, SPPL2C, SPZ1, SRRM5, TBATA, TBC1D26, TBC1D28, TBC1D3F, TBX1,
TCP11, TEX38, TEX44, TIMM50, TMCO2, TMCO5B, TMEM191A, TMEM191C, TMEM31, TMPRSS4, TNP1, TPD52L3, TPH1, TPPP2, TRIM42, TSKS, TSSK6, TTLL8, TXNDC2, UBL4B, UBQLN3, ZC3H8, ZDHHC19, ZNF503, ZNF703

Gene set: Mesomelic dysplasia Kantaputra type
